Disease: thrombocytosis
Species: Danio rerio
Database: Alliance of Genome Resources disease annotations
Description: A blood platelet disease that is characterized by the presence of high platelet counts in the blood.
Identifier: DOID:2228
Synonyms: thrombocythaemia; thrombocythemia; thrombocythemias; thrombocytoses
Parent terms: is a myeloid neoplasm; is a blood platelet disease
Child terms with annotated genes: essential thrombocythemia (13)
Evidence codes: IEA electronic annotation

Associated genes (8):
- calr (calreticulin): implicated via orthology, IEA based on CALR (Hsa)
- calr3a (calreticulin 3a): implicated via orthology, IEA based on CALR (Hsa)
- cpb2 (carboxypeptidase B2 (plasma)): marker via orthology, IEA based on CPB2 (Hsa)
- il1b (interleukin 1, beta): implicated via orthology, IEA based on IL1B (Hsa)
- jak2a (Janus kinase 2a): implicated via orthology, IEA based on JAK2 (Hsa), Jak2 (Rno)
- jak2b (Janus kinase 2b): implicated via orthology, IEA based on JAK2 (Hsa), Jak2 (Rno)
- mpl (MPL proto-oncogene, thrombopoietin receptor): implicated via orthology, IEA based on MPL (Hsa)
- thpo (thrombopoietin): implicated via orthology, IEA based on THPO (Hsa)

Further genes annotated to more specific terms (7):
cd36, cd40lg, myb, sh2b3, vcam1a, vcam1b, vwf
